Gene set: HP_ABNORMAL_METAPHYSEAL_TRABECULATION
Species: Homo sapiens
Database: MSigDB 2026.2.Hs, Human Phenotype Ontology
Description: Abnormal metaphyseal trabeculation. An abnormality of the pattern of trabecula (small interconnecting rods of bone) in a metaphyseal region of bone. [https://orcid.org/0000-0002-0736-9199]
Exact source: HP:0005089

Members (26):
CTNNB1, TERC, TNFRSF11B, PARN, ACD, TRPV4, LIFR, AXIN1, DKC1, TNFRSF11A, NHP2, AMER1, TCIRG1, PLCB3, SLC29A3, VDR, NPM1, USB1, RTEL1, NOP10, NOTCH2, TERT, CTC1, TYMS, TINF2,
WRAP53
